# serpine2

Organism: Homo sapiens
Source: Harmonizome dataset GeneRIF Biological Term Annotations
Set type: biological term
Association: gene-biological term associations from literature-supported statements describing functions of genes
Measurement: association by literature curation

serpin peptidase inhibitor, clade E (nexin, plasminogen activator inhibitor type 1), member 2. This gene encodes a member of the serpin family of proteins, a group of proteins that inhibit serine proteases. Thrombin, urokinase, plasmin and trypsin are among the proteases that this family member can inhibit. This gene is a susceptibility gene for chronic obstructive pulmonary disease and for emphysema. Alternative splicing results in multiple transcript variants. [provided by RefSeq, Aug 2012] (NCBI Entrez Gene Database, 5270)

Genes (6):
PLAU, PPP6C, EPHX1, PBX3, XRCC5, SERPINE2
